ZNF547 human tf ARCHS4 coexpression
Homo sapiens, Enrichr library ARCHS4 TFs Coexp

Set type: genes whose expression correlates most with the named gene across public RNA-seq samples
Resource: http://amp.pharm.mssm.edu/archs4

Genes (299):
NT5DC1 ZBTB20 ALG10B MTND4P30 SNRPB2 NDUFB1 METTL21AP1 MRPL35P2 PSMA4 TDRP SPCS1 TRIM73 DDX25 CFC1B RAB28P1 SCRG1 ERVMER34-1 CUTA NDUFA6 ZNF202 TRAPPC2 SUMO1 GEMIN6 POLR2F ENY2
SELENOK SNURF ACTG1P9 TMA7 UQCRB ELOC SNRPE CCDC59 MORF4L1 ZNF807P ITGAE HSPE1 GPR155 MTCO1P40 C4orf36 RPL7P17 NDUFA2 RPL41 CDC40 TMED6 SPATA45 RUFY2 RPL21 COX17 TRPC4
HDIP1 PMS2P4 MRPL20 RBIS MRPS18C CTD-3199J23.6 ABC7-42404400C24.1 RP5-1000K24.2 PPP5D1P FAM221A UBL5 CSTL1 AC156455.2 LRRC34 NUP62CL SMIM8 PBDC1 SRP14 RAD51C C11orf58 CMC2 FAM161A CCDC181 RGS9 AC011043.1
MOB1B NDUFC1 HMGN2P4 NPFFR1 SARNP NDUFS5 ATP5PF ZNF321P XRRA1 TMEM116 SNX19P2 BEX3 TMEM213 LRRC70 FGF12 FBXO47 RP11-474L11.5 CEP15 MRPL13 COA3 CHGB HYKK EIF3LP3 FMC1 BBS4
EEF1AKMT2 PFDN4 OR7D2 DMBX1 GTF2A2 EEF1E1 SOX2 LSM3 MRPL3P1 CAP2P1 ATP5MK RBMY2FP ARL3 RPS27L TMEM14B COX7C HSP90AA1 GLB1L3 BEX1 RP11-235E17.2 RP11-2H8.4 ROMO1 RP11-977G19.10 DYNLT3 COX7A2
ZNF99 ATP5MJ RP3-509I19.1 C1QTNF3-AMACR PET100 POLR2I PLPPR1 SEPTIN7P6 MKKS LSM8 SUMO2 RP11-74M13.4 NDUFB3 POMP GSPT2 CGRRF1 SCGN COXFA4 NDUFA12 NDUFA3 WDR83OS PSMB5 GJB7 SF3B6 ELP4
WFDC3 THYN1 NKX2-2 PIF1 SLIRP CXXC4 P2RX5-TAX1BP3 PGBD4 ZNF716 UQCR10 MRPS33 SRMP2 PHKB RP11-290L7.5 ANAPC11 CRB1 CNBD2 EIF1AY SMIM26 DGUOK COMMD6 SMIM7 RBX1 RPL7L1P3 POLR3K
RPS14 SCG5 NBDY IFT22 EXOSC8 CWC15 ZNF738 HAUS1P3 MIR9-1HG MTCO2P19 FFAR4 SNRPF MRPS17 PDE4C TPI1P4 KRT18P52 RP4-613B23.5 ZIK1P1 RP11-486A14.1 ZNF726 ZBTB8B ANKRD36BP1 UQCC5 NDUFB6 FBXO48
DPY30 RP11-286N22.8 MST1L BORCS7 SEM1 ZNF788P SNRPD2 GRAMD2B DSG4 TCEAL9 TRAPPC2L ASB18 CTC-487M23.8 ANKRD31 QPCT PSMA2 CCDC159 C1QL2 SCG3 MRPS21 NRG3 SNRPG CCDC28A-AS1 RAB33B ATL1
RPP21 FAAH2 LDHBP1 MTBP GSTM3P1 NDUFB4 TIMM8B KCNMB2 RP11-707M1.1 INTS6 ZNF793 SSBP1 CYP20A1 NDUFA13 FBXO36 RP11-15G8.1 SLC25A21 PSMB6 MRPL33 RP11-16E23.4 SPATA21 ARX BORCS7-ASMT AC069542.1 RARS1P1
MINDY3 F2RL1 XPNPEP3 BNIP3P28 SETSIP EIF1B CCDC27 TMSB4XP4 ATP6V1D ZNF844 SPATA24 POLR2G MRPS11 ATP6V1G1 ZNF280B LYRM4 CTD-2165H16.3 CDO1 NOP10 RPL12P20 ATP5MF TMEM258 RP11-162A12.3 RP11-533K9.3 NLGN4Y
EBAG9P1 GNE NKIRAS1 RND2 TMEM69 FABP7 COX16 MTCO1P19 BBIP1 GABARAPL2 RP11-195B21.3 KRT10-AS1 PHAF1 RP11-562I5.2 MTND4P12 TRMT10B RP11-196G11.1 LDHAP4 MTCL3 DYNLT1 DERL2 HSPD1P8 ZNF674 CDC26
